Set: ptw/pp1 phosphatase complex
Species: Homo sapiens
Database: Harmonizome dataset COMPARTMENTS Curated Protein Localization Evidence Scores
Description: A protein serine/threonine phosphatase complex that contains a catalytic subunit (PPP1CA, PPP1CB or PPP1CC) and the regulatory subunits PPP1R10 (PNUTS), TOX4 and WDR82, and plays a role in the control of chromatin structure and cell cycle progression during the transition from mitosis into interphase. (Gene Ontology, GO_0072357)
Set type: cellular component
Association: protein-cellular component associations by integrating evidence from manual literature curation
Measurement: association by literature curation

Genes (7):
PPP1R12A, WDR82, PPP1CB, PPP1CC, PPP1CA, TOX4, PPP1R10
